Organism: Homo sapiens
Source: Human Phenotype Ontology gene annotations

Genes with this phenotype in their diseases (5):
- CAPN3 (calpain 3): Calpain-3-related limb-girdle muscular dystrophy R1 (ORPHA:267, frequent)
- GYG1 (glycogenin 1): polyglucosan body myopathy type 2 (OMIM:616199, 2/7)
- SMN1 (survival of motor neuron 1, telomeric): spinal muscular atrophy, type III (OMIM:253400, 2/2)
- SMN2 (survival of motor neuron 2, centromeric): spinal muscular atrophy, type III (OMIM:253400, 2/2)
- VCP (valosin containing protein): inclusion body myopathy with Paget disease of bone and frontotemporal dementia type 1 (OMIM:167320, 4/4)

Phenotype: Pelvic girdle amyotrophy
Atrophy of the muscles of the pelvic girdle (also known as hip girdle), i.e., the gluteal muscles, the lateral rotators, the adductors, the psoas major and the iliacus muscle.
Identifier: HP:0008946
Synonyms: Hip girdle amyotrophy
Parent terms: is a Limb-girdle muscle atrophy
